Organism: Homo sapiens
Source: Enrichr library Chromosome Location hg19
Set type: genes lying in a chromosome band
Resource: http://hgdownload.cse.ucsc.edu/downloads.html

Genes (621):
A4GALT, ACO2, ACR, ADA2, ADM2, ADORA2A, ADORA2A-AS1, ADSL, AIFM3, ALG12, ANKRD54, ANKRD62P1-PARP4P3, AP1B1, AP1B1P1, APOBEC3A, APOBEC3A_B, APOBEC3B, APOBEC3B-AS1, APOBEC3C, APOBEC3D, APOBEC3F, APOBEC3G, APOBEC3H, APOL1, APOL2,
APOL3, APOL4, APOL5, APOL6, ARFGAP3, ARHGAP8, ARSA, ARVCF, ASCC2, ASPHD2, ATF4, ATP5MGL, ATP6V1E1, ATXN10, BAIAP2L2, BCL2L13, BCR, BCRP2, BCRP3, BID, BIK, BMS1P17, BMS1P18, BMS1P20, BMS1P22,
BPIFC, BRD1, C1QTNF6, C22orf15, C22orf23, C22orf31, C22orf39, C22orf42, C22orf46P, CABIN1, CABP7, CACNA1I, CACNG2, CARD10, CASTOR1, CBX6, CBX7, CBY1, CCDC116, CCDC117, CCDC134, CCDC157, CCDC188, CCT8L2, CDC42EP1,
CDC45, CDPF1, CECR2, CECR3, CECR7, CELSR1, CENPM, CERK, CES5AP1, CHADL, CHCHD10, CHEK2, CHKB, CHKB-CPT1B, CHKB-DT, CIMAP1B, CIMIP4, CLDN5, CLTCL1, COMT, CPT1B, CRELD2, CRKL, CRYBA4, CRYBB1,
CRYBB2, CRYBB2P1, CRYBB3, CSDC2, CSF2RB, CSNK1E, CYB5R3, CYP2D6, CYP2D7, CYTH4, DDT, DDTL, DDX17, DENND6B, DEPDC5, DERL3, DESI1, DGCR11, DGCR2, DGCR5, DGCR6, DGCR6L, DGCR8, DMC1, DNAJB7,
DNAL4, DRG1, DRICH1, DUSP18, DUXAP8, EFCAB6, EFCAB6-AS1, EIF3D, EIF3L, EIF4ENIF1, ELFN2, EMID1, ENTHD1, EP300, EP300-AS1, ESS2, EWSR1, FAM227A, FAM230A, FAM230B, FAM230E, FAM230F, FAM230I, FAM230J, FBLN1,
FBXO7, FBXW4P1, FOXRED2, GAB4, GAL3ST1, GALR3, GAS2L1, GCAT, GGA1, GGT1, GGT3P, GGT5, GGTLC2, GNAZ, GNB1L, GP1BB, GRAMD4, GRAP2, GRK3, GSC2, GSTT1, GSTT1-AS1, GSTT2, GSTT2B, GSTT4,
GSTTP2, GTPBP1, GTSE1, GTSE1-DT, GUCD1, GUSBP11, H1-0, HDAC10, HDHD5, HDHD5-AS1, HIC2, HIRA, HMGXB4, HMOX1, HORMAD2, HORMAD2-AS1, HPS4, HSCB, HSFY1P1, IFT27, IGLL1, IGLL3P, IGLL5, IL17RA, IL17REL,
IL2RB, INPP5J, ISX, JOSD1, KCNJ4, KCTD17, KDELR3, KIAA0930, KIAA1656, KIAA1671, KLHDC7B, KLHL22, KREMEN1, L3MBTL2, LARGE-AS1, LARGE1, LGALS1, LGALS2, LHFPL7, LIF, LIMK2, LINC00207, LINC00229, LINC00528, LINC00895,
LINC00896, LINC00898, LINC00899, LINC01297, LINC01310, LINC01311, LINC01315, LINC01399, LINC01422, LINC01521, LINC01589, LINC01634, LINC01637, LINC01640, LINC01644, LINC01656, LINC01659, LINC01664, LINC01665, LINC02885, LL22NC01-81G9.3, LMF2, LOC100128531, LOC100130899, LOC100506271,
LOC100506472, LOC100506679, LOC100507599, LOC100507657, LOC100996335, LOC100996415, LOC101927051, LOC101927257, LOC101927447, LOC101927859, LOC101929372, LOC101929829, LOC102724728, LOC102725072, LOC105372977, LOC105373021, LOC105373031, LOC105373044, LOC105373051, LOC105373100, LOC105379550, LOC284865, LOC284898, LOC284930, LOC284933,
LOC339666, LOC339685, LOC391322, LOC400927, LOC730668, LRP5L, LRRC74B, LRRC74BNL, LRRC75B, LZTR1, MAFF, MAPK1, MAPK11, MAPK12, MAPK8IP2, MB, MCAT, MCHR1, MCM5, MED15, MEI1, MFNG, MGAT3, MGAT3-AS1, MIAT,
MIATNB, MICAL3, MICALL1, MIEF1, MIF, MIF-AS1, MIOX, MIR1249, MIR1281, MIR1286, MIR1306, MIR130B, MIR185, MIR301B, MIR3198-1, MIR3199-1, MIR3199-2, MIR3200, MIR3201, MIR33A, MIR3618, MIR3619, MIR3653, MIR3667, MIR3667HG,
MIR378I, MIR3909, MIR3928, MIR4534, MIR4535, MIR4761, MIR4762, MIR4763, MIR4764, MIR4766, MIR548J, MIR5571, MIR5739, MIR6069, MIR648, MIR649, MIR650, MIR658, MIR659, MIR6816, MIR6817, MIR6818, MIR6819, MIR6820, MIR6821,
MIR6889, MIR7109, MIRLET7A3, MIRLET7B, MIRLET7BHG, MLC1, MMP11, MN1, MORC2, MORC2-AS1, MOV10L1, MPPED1, MPST, MRPL40, MRTFA, MTFP1, MTMR3, MYH9, MYO18B, NAGA, NCAPH2, NCF4, NDUFA6, NDUFA6-DT, NEFH,
NF2, NFAM1, NIPSNAP1, NOL12, NPTXR, NUP50, NUP50-DT, OGFRP1, OR11H1, OSBP2, OSM, P2RX6, P2RX6P, PACSIN2, PANX2, PARVB, PARVG, PATZ1, PDGFB, PDXP, PES1, PEX26, PHETA2, PHF21B, PHF5A,
PI4KA, PI4KAP1, PI4KAP2, PICK1, PIK3IP1, PIK3IP1-DT, PIM3, PISD, PITPNB, PIWIL3, PKDREJ, PLA2G3, PLA2G6, PLXNB2, PMM1, PNPLA3, PNPLA5, POLDIP3, POLR2F, POLR3H, POM121L10P, POM121L1P, POM121L4P, POM121L8P, POM121L9P,
POTEH, POTEH-AS1, PPARA, PPIL2, PPM1F, PPP6R2, PRAME, PRAME-AS, PRAMENP, PRODH, PRR14L, PRR34, PRR34-AS1, PRR5, PRR5-ARHGAP8, PVALB, RAB36, RABL2B, RAC2, RANBP1, RANGAP1, RASD2, RASL10A, RBFOX2, RBX1,
RFPL1, RFPL1S, RFPL2, RFPL3, RFPL3S, RGL4, RHBDD3, RIBC2, RIMBP3, RIMBP3B, RIMBP3C, RNF185, RNF215, RNU12, RPL23AP82, RPL3, RPS19BP1, RRP7A, RRP7BP, RSPH14, RTCB, RTL10, RTL6, RTN4R, SACK1F,
SAMM50, SBF1, SCARF2, SCO2, SCUBE1, SDC4P, SDF2L1, SEC14L2, SEC14L3, SEC14L4, SEC14L6, SELENOM, SELENOO, SEPT5-GP1BB, SEPTIN3, SEPTIN5, SERHL, SERHL2, SERPIND1, SEZ6L, SF3A1, SFI1, SGSM1, SGSM3, SH3BP1,
SHANK3, SHISA8, SHISAL1, SIRAL2, SLC16A8, SLC25A1, SLC25A17, SLC25A18, SLC2A11, SLC35E4, SLC5A1, SLC5A4, SLC7A4, SMARCB1, SMC1B, SMDT1, SMIM45, SMTN, SNAP29, SNORA50B, SNORA77B, SNORA92, SNORD125, SNORD139, SNORD140,
SNORD43, SNORD83A, SNORD83B, SNRPD3, SNU13, SOX10, SPECC1L, SPECC1L-ADORA2A, SREBF2, SRRD, SSTR3, ST13, SULT4A1, SUN2, SUSD2, SYCE3, SYN3, SYNGR1, TAB1, TAFA5, TANGO2, TBC1D10A, TBC1D22A, TBC1D22A-AS1, TBX1,
TCF20, TCN2, TEF, TFIP11, THAP7, THAP7-AS1, THOC5, TIMP3, TMEM121B, TMEM184B, TMEM191A, TMEM191B, TMEM191C, TMPRSS6, TNFRSF13C, TNRC6B, TOB2, TOM1, TOMM22, TOP1P2, TOP3B, TPST2, TPTEP1, TPTEP2-CSNK1E, TRABD,
TRIOBP, TRMT2A, TRMU, TSPO, TSSK2, TST, TTC28, TTC28-AS1, TTC38, TTLL1, TTLL12, TUBA8, TUBGCP6, TUG1, TXN2, TXNRD2, TYMP, UBE2L3, UFD1, UPB1, UPK3A, UQCR10, USP18, VPREB1, VPREB3,
WBP2NL, WNT7B, XBP1, XKR3, XPNPEP3, XRCC6, YDJC, YPEL1, YWHAH, YWHAH-AS1, ZBED4, ZC3H7B, ZDHHC8, ZDHHC8BP, ZMAT5, ZNF280A, ZNF280B, ZNF70, ZNF74, ZNRF3, ZNRF3-AS1

Set: chr22
